# all-trans retinoic acid 18-hydroxylase activity

Organism: Bos taurus
Source: Gene Ontology annotations
Aspect: molecular function
Evidence codes: IEA electronic annotation

Catalysis of the reaction: all-trans-retinoate + O2 + reduced [NADPH--hemoprotein reductase] = all-trans-18-hydroxyretinoate + H+ + H2O + oxidized [NADPH--hemoprotein reductase].

Genes annotated directly (2):
- CYP26A1 (cytochrome P450 family 26 subfamily A member 1): enables, IEA
- CYP26B1 (cytochrome P450 family 26 subfamily B member 1): enables, IEA

Identifier: GO:0062183
Parent terms: is a monooxygenase activity
